cerebellar ataxia type 47
Danio rerio, Alliance of Genome Resources disease annotations

An autosomal dominant cerebellar ataxia characterized by adult onset of slowly progressive cerebellar ataxia or in some cases earlier onset of ataxia accompanied by delayed motor development and short stature that has material basis in heterozygous mutation in the PUM1 gene on chromosome 1p35.2.

Identifier: DOID:0111743
Synonyms: PUM1-associated developmental disability-ataxia-seizure syndrome; SCA47; spinocerebellar ataxia 47; spinocerebellar ataxia type 47
Parent terms: is a autosomal dominant intellectual developmental disorder; is a autosomal dominant cerebellar ataxia
Evidence codes: IEA electronic annotation

Associated genes (1):
- pum1 (pumilio RNA-binding family member 1): implicated via orthology, IEA based on PUM1 (Hsa)
